Organism: Macaca mulatta
Source: Gene Ontology annotations
Aspect: molecular function
Evidence codes: IEA electronic annotation

Genes annotated directly (1):
- SLC26A1 (solute carrier family 26 member 1): enables, IEA

GO term: sulfate:bicarbonate antiporter activity
Enables the transfer of a solute or solutes from one side of a membrane to the other according to the reaction: sulfate(out) + bicarbonate(in) = sulfate(in) + bicarbonate(out).
Identifier: GO:0015383
Synonyms: sulfate:hydrogencarbonate antiporter activity; sulphate:bicarbonate antiporter activity
Parent terms: is a solute:inorganic anion antiporter activity; is a secondary active sulfate transmembrane transporter activity; is a bicarbonate transmembrane transporter activity
